MP_ABNORMAL_LENS_MORPHOLOGY
Mus musculus, MSigDB 2026.2.Mm, Mammalian Phenotype Ontology

any structural anomaly of the transparent structure of the eye responsible for focusing light rays

Exact source: MP:0001303

Members (704):
Selenof, 4933434E20Rik, Stat4, Bzw2, Epha2, Nectin3, Apoc4, Myh9, Tpm2, Lhx2, Trim45, Taar8c, Traf7, Tbc1d32, Myo10, Nrcam, Kynu, Abl1, Gpr161, Abca16, Prkab1, Ggt1, Klhl5, Lrp1, Fgfr1op2,
Il9r, Nt5e, Aldh2, Ggta1, Eef1d, Taar8b, Mei4, Pfn1, Mbnl1, Ube3b, Caprin2, Taok1, Itm2c, Rrbp1, Eef1akmt2, Bex3, Katnip, Pitx2, Fam162a, Nubp1, Bin3, Fam135a, Rps6ka1, Grm6, Acadsb,
Rpl24, Sord, Alkbh1, Serpina1f, Shank1, Il25, Trpm3, Lcp2, Acsl5, Cbr2, Pdss2, Tulp2, Ehbp1l1, Cln8, Smoc1, Psph, Mylk4, Cdkl4, Sgo1, Mapk6, Ap1g1, Braf, Dock5, Hmbs, AA986860,
Trim13, Capn12, Zfp92, Col16a1, Klkb1, Pdhx, Nat2, Lim2, Napa, S100a1, Kansl1l, Loxl1, Ndufs1, Efna5, Apmap, Zic3, Nutf2, Vps13b, Cacna2d2, Spns2, Prss8, Slc13a4, Casp6, Adamts18, Dnase2b,
Fyb1, Ifngr1, Tomm40, Gas2l2, Nifk, Lonp1, Dusp8, Col2a1, Tmem145, Mmp2, Crygd, Hip1r, Tctn3, Trp53inp2, Cdk2ap2, Abcg5, Cdca5, Pdlim7, Kctd1, Bzw1, Hsd17b4, Ifi27l2a, Rnpepl1, Dcaf15, Ehd1,
Pudp, Gja8, Mtap, Lins1, Fbrs, Ndufa8, Sphk1, Wdsub1, Pex7, Phkb, Ndst1, Cpox, Rbm10, Abcg8, Faim2, Apcdd1, Hmcn1, Oprl1, Oat, Bub1b, Crim1, Ckap4, Hsd17b1, Ror2, Septin2,
Dstn, Srr, Qars1, Gnptg, Cryba1, Casp2, Col4a5, Lpar1, Fanci, Col18a1, Adgrl4, Zfp334, Greb1l, a, St8sia6, Asic3, Adamts6, Zdhhc14, Gja1, Ggps1, Ncoa6, Ltbp2, Cep135, Mitf, Casp3,
Rala, Rcn1, Ptprk, Aff1, Stim1, Fancd2, Gzf1, Nthl1, Septin14, Spryd3, Hacd3, Zfp182, Champ1, Kirrel1, Macrod1, Chsy1, Nr6a1, Camsap3, Zfp69, Ftx, Klhl22, Dpp9, Meis1, Prrc2b, Usp42,
Pi16, Galk2, C1qtnf5, Rdh10, Gje1, Aif1, Aldh1a3, Il9, Edar, Chordc1, Thbs2, Brip1, Grip1, Cd36, Nid1, Bmpr1b, Raf1, Slitrk6, Lama1, Crygc, Slc20a2, Capn15, Pitx3, Npm3, Eif4g2,
Dctn5, Cryga, Fign, Fbp2, Lpo, Aldh1l1, Rnf25, Col4a1, Sema4d, Gsta4, Ank2, Rybp, Cog3, Cenpo, Eif3f, Cdc14a, 2610028H24Rik, Pcnt, Miga1, Pnmt, Frem2, Crygb, Otx1, Aoc1, Atg14,
Rgn, Ppp1r35, Tmem278, Enpp1, Me2, Arv1, Zbtb10, Pdcd7, Epc2, Alas1, Nsun2, Nub1, Arf3, Kat8, H4c1, Eloa, Cxcr4, Fbxo5, Hnf4a, Cyb5r3, Cstf3, Gnpat, Nosip, Tcf7, Trip13,
Gja3, Sox1, Rbm20, Cib3, Gfpt2, Golga1, Cep43, Cenpe, Slc44a3, Uggt1, Thsd7a, Vps4a, Rab35, Ap3b1, Cyb561a3, Csnk1g2, Taar3, Fdx1, Pknox1, Pcbd1, Mmp13, Cd7, Map3k7, Arvcf, Ccdc59,
Bcar3, Clptm1l, Elovl5, Six5, Atraid, Cerkl, Nup210, Calcoco1, Prpf40a, Tmem116, Ednra, Serping1, Cdc14b, Mip, Casr, Spata24, Plcb1, Yae1d1, Cap2, Bmal1, Tle3, Pank4, Zswim6, Pcgf1, Bltp1,
P2rx7, Atf4, Kif13a, Trmt9b, Gulo, Mybphl, Pkd1l2, Abi2, Ubash3a, Lgr4, S100a3, Capza1, Zfp469, Baat, Pja1, Fat1, Msh5, Bfsp1, Actg2, Trex1, Disc1, Foxe3, Rev3l, Morc2a, Tgfa,
Zbtb4, Herc1, Dnase1l3, Ccdc146, Tfap2a, Gtpbp10, Frmd6, Anapc1, Ucp1, Nfatc3, Cryaa, Rnf157, Foxc1, Cryab, Pfkm, Grik3, Got2, Hmbox1, Hagh, Cenph, Nhs, Bmp4, Sptan1, Gm20517, Alx4,
Eppin, Amotl2, Jmjd6, Tbce, Msx2, Fabp3, Slc2a5, Tex2, Mab21l1, Slc17a8, Ace2, Dlg1, Ccdc25, Jag1, Ndufs4, Atn1, Lmcd1, Dner, Egfr, Arid3a, Gpx1, Tmem185b, Bms1, Akap13, Il1r1,
Dhdds, Ptpn23, Brd2, Pax6, Tspan32, Me3, Ptpn18, Tdrd7, Hmgb1, Pllp, Fyco1, Adamts14, Sh3pxd2b, Yap1, Tnfrsf11b, Il1a, Polr1c, Pramel13, Lctl, Kcng1, Nol3, Slc37a2, Slc1a1, Ppp1r13l, Rab3gap2,
Scrn3, Ndrg1, Bcorl1, Ghr, Sgip1, Tbc1d20, Reps2, Ctnnb1, Arfip2, Ptpn20, Katnal1, Ints15, Pdss1, Dsg1b, Osbpl10, Cdk5rap3, Mc5r, Foxc2, Kif20a, Abcg2, Atp11a, Creb3l2, Brd1, Ap4e1, C7,
Hyal6, Ngdn, Cbr1b, Myo15a, Angptl1, Cyp7a1, Mast3, Ercc2, Atg4b, Rab23, Adamtsl4, Eid2, Topors, Fkbp4, Paqr5, Atp5mc2, Rnf168, Srebf2, Tmem216, Pard3b, Shisa7, Sparc, Mettl5, Jak3, Crybb2,
Dnajb11, Prc1, Sprtn, Zfp605, Slit2, Gas1, Plac8, Hpse2, Nt5c3, Clic5, Pou2f1, Il36rn, Agl, Pah, Arhgap8, Rax, Mipol1, Zscan5b, Col4a3, Bmp7, Slc30a4, Maf, Zscan10, Agps, Sarnp,
Prss56, Cyba, Abhd11, Cartpt, Cryba2, Lsm1, Tbc1d8, Gbf1, Cant1, Mon1a, Cystm1, Gapdh, Prox1, Mlh1, Csk, Rab24, Slc10a1, Gpsm2, Gng12, Siva1, Sptlc3, B9d2, Osbpl8, Stx2, Lmx1b,
Phkg1, Hip1, Ivd, Mllt3, Otx2, Ipo11, Tbx3, Irgm2, Tgfb2, Mycn, Lss, Hsf4, Bclaf1, Pth1r, Mthfsl, Scamp2, Prmt3, Rabac1, St6galnac3, Spred2, Far2, Tgds, Cfap206, Ilk, Gabrg1,
Cpa2, Fam13b, Fam161a, Stk35, Dnase1l2, Cpsf7, Msh3, Cert1, Rph3a, Apaf1, Rarb, Grik5, Prmt9, Nsdhl, Etfdh, Serpinb2, Chchd2, Nectin1, Celsr1, Sowaha, Clca2, Cdkal1, Ssr1, Ell2, Dkk1,
Abcd1, Mcph1, Med1, Fgf10, Ldah, Atp1b1, Snd1, Anxa3, Crygs, Nup37, Sdc2, Vsx2, Ppfibp2, Frmd5, Pygo2, Acox3, Rbpms2, Plxna4, Pxdn, Mrpl18, Fgf9, Bex2, Tafa1, Spz1, Sipa1l3,
Rab18, Gm10851, Col4a4, Bccip, Zbtb16, Gramd2b, Zbtb24, Gna15, Znrf3, Tmem150b, Tpk1, Wars1, Smad2, Cdc37l1, Sspn, Acoxl, Trav1, Fa2h, 2610008E11Rik, Pla2g10, Bfsp2, Dbr1, Brd4, Smg9, Ccn3,
Ppat, Krt80, Syce1, Gne, Fam216a, Rtn4rl2, Mcts1, Hipk2, Rb1, Zc3h11a, Cth, Chd7, Dhx15, Xdh, Pcnx2, Eif2s1, Trmt2a, Hnrnpc, Crygf, Fam217b, Mapt, Neurod2, Galnt13, Actn4, Arrdc1,
Hpdl, Cdkn2a, Uqcrb, Cdh7, Gmnn, Cotl1, Cubn, Ppia, Pdp2, Glrx, Crmp1, Arap3, Adamts12, Nrde2, Slfn14, Cthrc1, Cryge, Pkig, Ipo8, Cyp4f14, Aspn, Rxra, Fzd5, Pbsn, Rad1,
Gnptab, Rit1, Stim2, Pcdh12, Cdkn1c, Aptx, Igf2, Col4a2, Fah, Sema3f, Hs2st1, Rbm25, Tmem225, Uap1, Bbs7, Gdi2, Bmp2k, Dmd, Oplah, Adam17, Agap1, Mab21l2, Prpf39, Nell1, Bag5,
Ndfip2, Vcpip1, Rps9, Trmt10a
